microRNA set: NONHSAG050002
Species: Homo sapiens
Database: miEAA, NPInter mature

microRNAs (55):
hsa-miR-106a-3p hsa-miR-106b-3p hsa-miR-1197 hsa-miR-1271-3p hsa-miR-129-5p hsa-miR-154-3p hsa-miR-155-3p hsa-miR-182-3p hsa-miR-185-3p hsa-miR-199a-5p hsa-miR-199b-5p hsa-miR-200b-5p hsa-miR-200c-3p hsa-miR-204-3p hsa-miR-20b-3p hsa-miR-211-3p hsa-miR-214-5p hsa-miR-25-3p hsa-miR-302a-3p hsa-miR-302b-3p hsa-miR-302d-3p hsa-miR-30d-3p hsa-miR-320b hsa-miR-320c hsa-miR-320d
hsa-miR-328-3p hsa-miR-330-3p hsa-miR-340-5p hsa-miR-346 hsa-miR-34c-5p hsa-miR-363-5p hsa-miR-365a-3p hsa-miR-365b-3p hsa-miR-367-3p hsa-miR-374a-3p hsa-miR-374b-3p hsa-miR-374c-5p hsa-miR-376c-3p hsa-miR-382-5p hsa-miR-410-3p hsa-miR-429 hsa-miR-4429 hsa-miR-485-3p hsa-miR-519d-3p hsa-miR-526b-3p hsa-miR-532-3p hsa-miR-655-3p hsa-miR-665 hsa-miR-6884-5p hsa-miR-874-3p
hsa-miR-9-5p hsa-miR-92a-1-5p hsa-miR-92b-3p hsa-miR-93-3p hsa-miR-96-5p
